Set: il2rg
Organism: Homo sapiens
Source: Harmonizome dataset GeneRIF Biological Term Annotations
Set type: biological term
Association: gene-biological term associations from literature-supported statements describing functions of genes
Measurement: association by literature curation
interleukin 2 receptor, gamma. The protein encoded by this gene is an important signaling component of many interleukin receptors, including those of interleukin -2, -4, -7 and -21, and is thus referred to as the common gamma chain. Mutations in this gene cause X-linked severe combined immunodeficiency (XSCID), as well as X-linked combined immunodeficiency (XCID), a less severe immunodeficiency disorder. [provided by RefSeq, Mar 2010] (NCBI Entrez Gene Database, 3561)

Genes (2):
IL2RG, JAK3
